Organism: Mus musculus
Source: Enrichr library TRRUST Transcription Factors 2019
Set type: curated targets of a transcription factor
Resource: https://www.grnpedia.org/trrust/

Genes (9):
- Bcl2l1 (BCL2-like 1)
- Foxp3 (forkhead box P3)
- Ahr (aryl-hydrocarbon receptor)
- Gfi1 (growth factor independent 1 transcription repressor)
- Runx3 (runt related transcription factor 3)
- Zbtb7b (zinc finger and BTB domain containing 7B)
- Cdkn1b (cyclin dependent kinase inhibitor 1B)
- Notch1 (notch 1)
- Il10 (interleukin 10)

Set: BCL11B mouse
